GO term: cellular response to lipid hydroperoxide
Species: Bos taurus
Database: Gene Ontology annotations
Description: Any process that results in a change in state or activity of a cell (in terms of movement, secretion, enzyme production, gene expression, etc.) as a result of a lipid hydroperoxide stimulus. Lipid hydroperoxide is the highly reactive primary oxygenated products of polyunsaturated fatty acids.
Identifier: GO:0071449
Synonyms: cellular response to LHPO
Parent terms: is a response to lipid hydroperoxide; is a cellular response to lipid; is a cellular response to hydroperoxide
Aspect: biological process
Evidence codes: IEA electronic annotation

Genes annotated directly (1):
- MGST1 (microsomal glutathione S-transferase 1): involved in, IEA
